Set: PMC9447902-Table_1.XLSX-swiss-String-THRB_THRB
Species: Homo sapiens
Database: Harmonizome dataset Rummagene Transcription Factor Associations 2026
Study: PMC9447902
Set type: transcription factor
Association: gene-transcription factor associations from automated text-mining of biomedical literature
Measurement: association by text-mining

Genes (33):
- ABCD2 (ATP binding cassette subfamily D member 2)
- ABCG2 (ATP binding cassette subfamily G member 2 (JR blood group))
- AKT1 (AKT serine/threonine kinase 1)
- ALK (ALK receptor tyrosine kinase)
- AURKB (aurora kinase B)
- AVPR2 (arginine vasopressin receptor 2)
- AXL (AXL receptor tyrosine kinase)
- BACE1 (beta-secretase 1)
- CDK1 (cyclin dependent kinase 1)
- CXCR1 (C-X-C motif chemokine receptor 1)
- CYP21A2 (cytochrome P450 family 21 subfamily A member 2)
- DAPK1 (death associated protein kinase 1)
- EGFR (epidermal growth factor receptor)
- FLT3 (fms related receptor tyrosine kinase 3)
- GPR35 (G protein-coupled receptor 35)
- GSK3B (glycogen synthase kinase 3 beta)
- IGF1R (insulin like growth factor 1 receptor)
- MET (MET proto-oncogene, receptor tyrosine kinase)
- MMP13 (matrix metallopeptidase 13)
- MMP2 (matrix metallopeptidase 2)
- MMP3 (matrix metallopeptidase 3)
- MMP9 (matrix metallopeptidase 9)
- NEK2 (NIMA related kinase 2)
- NEK6 (NIMA related kinase 6)
- NOX4 (NADPH oxidase 4)
- PIM1 (Pim-1 proto-oncogene, serine/threonine kinase)
- PKN1 (protein kinase N1)
- PLK1 (polo like kinase 1)
- PTK2 (protein tyrosine kinase 2)
- PYGL (glycogen phosphorylase L)
- SRC (SRC proto-oncogene, non-receptor tyrosine kinase)
- THRB (thyroid hormone receptor beta)
- XDH (xanthine dehydrogenase)
